Organism: Homo sapiens
Source: ChEA3 tissue library, breast
Content: genes co-expressed with the factor in samples of this tissue

Co-expressed genes (300):
KIAA2012 WFDC1 LDLRAD1 IGHVII-49-1 ITK SV2C CNTN2 OR4K1 RP11-823P9.3 TTC16 RP11-597A11.4 RP11-598O8.1 RP11-622C24.1 GAS2L1P2 KCNJ13 TRPC5 RP11-19P22.7 SIGLECL1 AC139712.2 OR5W2 ARL13A RP11-170N16.1 POU3F4 RP11-413E6.2 RP11-572H4.1
OR2F2 CTD-2355J17.2 RP11-123C5.5 AC073143.1 RP11-748L13.2 ZNF123P JKAMPP1 NENFP1 OR52B3P RP11-180P8.5 RP11-577N1.2 SOD1P2 CICP8 CTC-457E21.7 MTCO1P49 MTND2P7 RHOXF2B RP11-490K7.4 RP11-655M14.14 AC006133.7 RP11-48B3.2 CTD-2057J6.1 ASS1P11 RP11-678D18.1 RP11-63E5.1
LLNLR-271C9.1 AF241726.2 COPS5P1 RP11-80I15.1 RP11-14C10.2 CH507-236L23.4 RP11-434J24.2 RP11-12D5.2 CLDND2 OR55B1P RPS6P12 GAL3ST3 NPAP1 RP3-378P9.1 ANKLE1 PARP12 SYNE1 HNRNPABP1 RP11-79L9.2 RP11-308D16.1 ACOXL PHB1P17 RP3-378P9.2 RP11-83M16.1 OR4A11P
RP3-380C13.2 RPL35AP RP11-114M5.3 FAM90A8 IGHVII-65-1 ACTRT2 OR10A6 MTCO1P1 RP11-540B6.2 RP11-366M4.17 TPRXL PLCE1P1 TEX38 OLIG2 FAM90A25P CH25H ALPG AVPR1B TCP10L2 FAM47DP PRDX3P1 VSIG8 SLC39A2 RSL24D1P5 ZNF80
DNAJB5 PRSS54 CTC-360J11.4 ST13P10 FCRL5 HTN1 ALG11 ARIH2 RP11-107P7.1 EIF4A2P5 AZGP1P2 IGKV2D-19 FP325331.1 ADAM32 NPHS2 SNX29P1 U82671.8 AC010980.2 MTRFR RP11-435I3.1 SETP20 ZNF471 LDHAL6CP RP11-484L7.2 SLC22A24
RP4-663N10.2 RP11-11M20.2 SPATA6L OR1D2 CDC42P4 SHPRH RPL23AP34 TOGARAM2 WDPCP TCAF2 EYS NPRL2 PYHIN5P LCLAT1 AC127383.1 CCDC122 PSMA2P1 ZSCAN30 SETP6 TCEA1P1 SLC5A9 ANKRD36BP2 ASB3 ST13P12 TTC34
DNAH8 RPL31P41 RPS8P3 CCDC144A RP11-114M5.1 TMEM212 FOXD4L3 RP11-456J20.2 CFAP69 KPNA5 AC008072.1 RPL35AP3 RP11-640I15.2 ACOT11 EPO AL023806.1 RP11-66C24.1 RP11-39H3.1 RP11-749H20.3 TCP10L CTD-2311M21.2 RPL7P46 AC096579.13 RP11-435F13.2 XRCC2
TRAV17 CINP CYB5R4 CCDC169 ARID3C ERVW-1 XKR9 TMEM182 TBX20 TIGD1 OR5H3P CTC-303L1.1 DPRXP4 PCDHB11 TBC1D32 AC005229.7 FAM241A ZNF519 FRK CLN5 KRT82 CAPS2 PTPRH EFCAB12 GRAMD4P3
TEX13C FGF13 FIRRM ATP10B DNAH6 ORC4 RP11-476I15.6 MYLK3 OR56A5 KRTAP5-6 INTU ODF2L GYG2P1 CCDC125 APOL4 ATXN3 UNC80 MIPOL1 OPN1MW NOPCHAP1 ZIK1 STPG2 FSIP2 STK33 ZNF670-ZNF695
GLIPR1L2 SMTNL2 OR1J4 PARP15 KLRD1 DYNAP POLR1HASP CCDC171 RPAP2 ZNF575 RP11-1O7.1 MRPS36P5 AP002962.1 KRTAP10-4 RP11-153M7.3 ZNF562 ZNF37A TATDN2 ATP9B CCDC30 UGGT2 C16orf46 NPIPA5 USP33 STX8
DELEC1 SLFN12L RP11-142L1.3 DIS3L2P1 MCF2L2 RPL21P6 BLOC1S6 FBXO15 ZNF891 PLCZ1 CYP46A1 RPL12P8 SULT1B1 EFCAB6 PPP1R2P6 GSG1 GADL1 NOA1 CDKL5 RP11-218D6.3 TMEM45A KB-1683C8.1 PGBD2 HLA-DQA1 PCDHA4
EPPIN MRPL2P1 HTN3 ZNF965P PLEKHA5 HUNK AC073333.1 GXYLT1P1 C4orf36 ZNF493 KRABD2 CYCSP20 IGFL4 FAM228B CLEC20A PPP5D1P ABCC9 NEDD4 ZNF445 CFAP73 SLITRK1 STK3 GAPDHP15 INPP5B ASTN2

Transcription factor: NFX1 (nuclear transcription factor, X-box binding 1)
